Organism: Mus musculus
Source: miEAA, miRWalk GO mature

microRNAs (10):
mmu-miR-181a-5p mmu-miR-149-5p mmu-let-7b-5p mmu-miR-9-5p mmu-miR-26a-5p mmu-miR-136-5p mmu-miR-34b-5p mmu-miR-17-5p mmu-miR-30e-5p mmu-miR-541-5p

microRNA set: GO0061001 regulation of dendritic spine morphogenesis
